Gene set: ubiquitinate
Species: Homo sapiens
Database: Harmonizome dataset GeneRIF Biological Term Annotations
Set type: biological term
Association: gene-biological term associations from literature-supported statements describing functions of genes
Measurement: association by literature curation

Genes (29):
PIK3CA, CREBBP, ENDOG, CFTR, NEDD4L, EPM2A, TRIM69, EP300, UBE2D2, FBXW7, NHLRC1, CUL3, SPOP, WNK4, SHARPIN, TP53, UCHL1, CDC34, LDB1, YBX1, BARD1, KLHL3, EGFR, BIRC2, BRCA1,
CDKN1B, TRIM33, CBL, RBBP6
